convergent extension involved in nephron morphogenesis
Danio rerio, Gene Ontology annotations

The morphogenetic process in which the renal epithelium narrows along one axis and lengthens in a perpendicular axis that contributes to the shaping of a nephron.

Identifier: GO:0072045
Parent terms: is a convergent extension involved in organogenesis; part of nephron morphogenesis
Aspect: biological process
Evidence codes: IMP mutant phenotype

Genes annotated directly (2):
- tdgf1 (teratocarcinoma-derived growth factor 1): acts upstream of or within, IMP PMID:23860396
- tbxta (T-box transcription factor Ta): acts upstream of or within, IMP PMID:23860396
